# T-helper cell lineage commitment

Organism: Homo sapiens
Source: Harmonizome dataset GO Biological Process Annotations 2025
Set type: biological process
Association: gene-biological process associations from curated gene annotations
Measurement: association by literature curation

The process in which a CD4-positive, alpha-beta T cell becomes committed to becoming a T-helper cell, a CD4-positive, alpha-beta T cell specialized to promote various immunological processes. (Gene Ontology, GO_0002295)

Genes (13):
- IRF4 (interferon regulatory factor 4)
- BATF (basic leucine zipper ATF-like transcription factor)
- JAK1 (Janus kinase 1)
- IL6R (interleukin 6 receptor)
- IL6ST (interleukin 6 cytokine family signal transducer)
- LY9 (lymphocyte antigen 9)
- ZFPM1 (zinc finger protein, FOG family member 1)
- SOCS3 (suppressor of cytokine signaling 3)
- IL6 (interleukin 6)
- SLAMF6 (SLAM family member 6)
- TBX21 (T-box transcription factor 21)
- PPP1R9B (protein phosphatase 1 regulatory subunit 9B)
- STAT3 (signal transducer and activator of transcription 3)

Link: http://amigo.geneontology.org/amigo/term/GO:0002295
